Set: PMC7958140-13073 2021 859 MOESM16 ESM.xlsx-Two fold-Phospho Up 2 Fold At 48Hpi
Species: Homo sapiens
Database: Enrichr library Rummagene signatures
Study: PMC7958140
Set type: gene sets mined from supplementary tables of open-access papers
Resource: https://rummagene.com/

Labelled up (11):
COPA, LIG1, LMNA, LMO7, METTL16, NKAP, PDIA6, SQSTM1, TCEAL3, TCEAL5, TOR1AIP1
